# M.drpa male

Organism: Caenorhabditis elegans
Source: Alliance of Genome Resources curated wild-type expression

post-embryonic cell of the pedigree M.drpa, in male animals.

Genes expressed here (1):
- hlh-8 (Twist-related protein): (Nematoda Life Stage, in situ reporter) PMID:9716413; (Nematoda Life Stage, immunohistochemistry) PMID:9716413

Identifier: WBbt:0007825
Parent terms: is a male-specific anatomical entity; is a post-embryonic cell
